Primary hypogonadism
Homo sapiens, DisGeNET, curated associations

UMLS: C0948896
Class: Disease or Syndrome

Associated genes (15):
- CYP17A1 (cytochrome P450 family 17 subfamily A member 1): score 0.43; CTD; 1 papers
- NR0B1 (nuclear receptor subfamily 0 group B member 1): score 0.40; CTD; 1 papers
- CYP19A1 (cytochrome P450 family 19 subfamily A member 1): score 0.40; CTD; 1 papers
- LEP (leptin): score 0.40; CTD; 2 papers
- LEPR (leptin receptor): score 0.40; CTD; 1 papers
- SLC29A3 (solute carrier family 29 member 3): score 0.40; CTD; 1 papers
- CGB3 (chorionic gonadotropin subunit beta 3): score 0.30; CTD; 2 papers
- FSHB (follicle stimulating hormone subunit beta): score 0.30; CTD; 3 papers
- GNRH1 (gonadotropin releasing hormone 1): score 0.30; CTD; 1 papers
- GNRHR (gonadotropin releasing hormone receptor): score 0.30; CTD; 1 papers
- LHB (luteinizing hormone subunit beta): score 0.30; CTD; 4 papers
- POLD1 (DNA polymerase delta 1, catalytic subunit): score 0.30; CTD; 1 papers
- PRL (prolactin): score 0.30; CTD; 1 papers
- TAC3 (tachykinin precursor 3): score 0.30; CTD; 1 papers
- TACR3 (tachykinin receptor 3): score 0.30; CTD; 1 papers
